microRNA set: voltage-gated potassium channel activity involved in ventricular cardiac muscle cell action potential repolarization (GO:1902282)
Species: Rattus norvegicus
Database: miEAA, GO Annotations indirect mature

microRNAs (1):
rno-miR-7a-5p
